Gene set: negative regulation of cellular senescence
Species: Homo sapiens
Database: Harmonizome dataset GO Biological Process Annotations 2023
Description: Any process that stops, prevents or reduces the frequency, rate or extent of cellular senescence. (Gene Ontology, GO_2000773)
Link: http://amigo.geneontology.org/amigo/term/GO_2000773
Set type: biological process
Association: gene-biological process associations from curated gene annotations
Measurement: association by literature curation

Genes (18):
- ZKSCAN3 (zinc finger with KRAB and SCAN domains 3)
- RBL1 (RB transcriptional corepressor like 1)
- FZR1 (fizzy and cell division cycle 20 related 1)
- AMH (anti-Mullerian hormone)
- TERT (telomerase reverse transcriptase)
- MAP3K3 (mitogen-activated protein kinase kinase kinase 3)
- SIRT6 (sirtuin 6)
- AKT3 (AKT serine/threonine kinase 3)
- FBXO5 (F-box protein 5)
- TERF2 (telomeric repeat binding factor 2)
- CDK6 (cyclin dependent kinase 6)
- PTEN (phosphatase and tensin homolog)
- TWIST1 (twist family bHLH transcription factor 1)
- YBX1 (Y-box binding protein 1)
- WNT1 (Wnt family member 1)
- TBX2 (T-box transcription factor 2)
- SIRT1 (sirtuin 1)
- HMGA2 (high mobility group AT-hook 2)
